# pulmonary vein morphogenesis (GO:0060577)

Organism: Homo sapiens
Source: miEAA, GO Annotations indirect mature

microRNAs (25):
- hsa-miR-1827
- hsa-miR-1277-5p
- hsa-miR-582-5p
- hsa-miR-940
- hsa-miR-219b-3p
- hsa-miR-4537
- hsa-miR-3613-3p
- hsa-miR-665
- hsa-miR-190a-3p
- hsa-miR-6808-5p
- hsa-miR-4252
- hsa-miR-5700
- hsa-miR-6893-5p
- hsa-miR-4728-3p
- hsa-miR-139-3p
- hsa-miR-5694
- hsa-miR-4722-5p
- hsa-miR-4768-3p
- hsa-miR-6840-3p
- hsa-miR-448
- hsa-miR-5011-5p
- hsa-miR-943
- hsa-miR-101-3p
- hsa-miR-302f
- hsa-miR-655-5p
